Organism: Sus scrofa
Source: Gene Ontology annotations
Aspect: biological process
Evidence codes: IBA biological aspect of ancestor; IEA electronic annotation

Genes annotated directly (3):
- SLX9 (SLX9 ribosome biogenesis factor): involved in, IEA
- UTP4 (UTP4 small subunit processome component): involved in, IEA; IBA
- UTP6 (UTP6 small subunit processome component): involved in, IEA; IBA

Genes annotated directly: involved in, IBA (23):
RPS13, FCF1, WDR46, HEATR1, A0A8W4FJS7, UTP25, PWP2, NOL10, DHX37, NGDN, BMS1, WDR43, RRP36, A0A287ARH8, RPS16, AATF, TSR1, DCAF13, UTP23, TSR2, UTP3, F1SUY3, A0A8D1HCE4

Further genes annotated to more specific terms (12):
- RRP9 (ribosomal RNA processing 9, U3 small nucleolar RNA binding protein)
- TBL3 (transducin beta like 3)
- PDCD11 (programmed cell death 11)
- POP1 (POP1 homolog, ribonuclease P/MRP subunit)
- RRS1 (ribosome biogenesis regulator 1 homolog)
- NOP9 (NOP9 nucleolar protein)
- NOC4L (nucleolar complex associated 4 homolog)
- UTP18 (UTP18 small subunit processome component)
- UTP20 (UTP20 small subunit processome component)
- KRI1 (KRI1 homolog)
- ABT1 (activator of basal transcription 1)
- RPS21 (ribosomal protein S21)

GO term: maturation of SSU-rRNA from tricistronic rRNA transcript (SSU-rRNA, 5.8S rRNA, LSU-rRNA)
Any process involved in the maturation of a precursor Small SubUnit (SSU) ribosomal RNA (rRNA) molecule into a mature SSU-rRNA molecule from the pre-rRNA molecule originally produced as a tricistronic rRNA transcript that contains the Small Subunit (SSU) rRNA, 5.8S rRNA, and the Large Subunit (LSU) in that order from 5' to 3' along the primary transcript.
Identifier: GO:0000462
Parent terms: is a maturation of SSU-rRNA
Child terms with annotated genes: endonucleolytic cleavage in ITS1 to separate SSU-rRNA from 5.8S rRNA and LSU-rRNA from tricistronic rRNA transcript (SSU-rRNA, 5.8S rRNA, LSU-rRNA) (8); endonucleolytic cleavage to generate mature 3'-end of SSU-rRNA from (SSU-rRNA, 5.8S rRNA, LSU-rRNA) (1); endonucleolytic cleavage to generate mature 5'-end of SSU-rRNA from (SSU-rRNA, 5.8S rRNA, LSU-rRNA) (5); endonucleolytic cleavage in 5'-ETS of tricistronic rRNA transcript (SSU-rRNA, 5.8S rRNA, LSU-rRNA) (7)
